Disease: Impetigo
Species: Homo sapiens
Database: DisGeNET, all sources
UMLS: C0021099
Class: Disease or Syndrome

Score below 0.1, mostly text-mined (9):
SLC9A6, EDNRB, GAST, GALNS, PAGR1, DSG1, EDNRA, PLG, SUMF2
